hsa-miR-4682
Homo sapiens, Harmonizome dataset TargetScan Predicted Conserved microRNA Targets

Link: http://www.targetscan.org/cgi-bin/targetscan/vert_70/targetscan.cgi?mirg=hsa-miR-4682
Set type: microRNA
Association: target gene-microRNA associations predicted using conserved miRNA seed sequences
Measurement: association by computational motif search

Genes (335):
QSER1, SP8, HGD, DYDC2, UBXN4, STK4, CBY2, HAS2, RAP2C, OPRK1, SEMA6A, TMEM39A, FTSJ1, SYNPO2, SGCG, GRIA4, VPS13C, KLHL14, TENT4A, CREB5, COG6, CELF4, VASN, LZTS2, PRDM16,
SSBP2, TCF12, WDR82, ZNF80, INSR, TMEM253, SSR3, JDP2, FGF14, EXD2, GRID1, IER3, TRIM45, GIT2, KIF3B, FNIP1, RASGRP3, FAM228A, RAB3GAP1, FOXP2, KPNA3, DSCAML1, YWHAH-AS1, HSBP1, COL5A3,
COL22A1, KMT2D, C1orf21, ZKSCAN8, MYOZ1, ZNF460, FBXL2, UVRAG, EEA1, COL26A1, PPP3R1, PPP3CB, CCNT2, SLC39A14, CYB5R4, MLEC, COCH, TMEM64, CPT2, WDR26, CDKN1C, PALM2AKAP2, ILRUN, PDK4, GXYLT1,
COMMD8, PTGS2, POLG, CTDSPL, PLPPR4, CDC27, ANKLE2, EBF1, PIP4K2A, SPINK5, GPR180, ATP2A3, CHD9, TSHZ3, UNC5D, PAX7, SATB2, TPPP, MDGA2, ZBED4, USP8, IRF2, SUSD1, CCP110, NXN,
QKI, PADI2, CSNK2A1, TNRC6B, WDFY2, SLC71A2, CECR2, LAMA1, PTPRJ, DIS3L2, STARD13, TRAPPC3, SH3KBP1, KLHL9, SLITRK6, ACER2, MS4A3, POU2F3, ELAPOR2, IL15RA, FERMT1, CAND2, HOXB3, MR1, IBSP,
PDE4DIP, GLCCI1, PAG1, LRRC8E, BORCS7, FIGN, RNFT1, ANKRD42, EN2, DENND6A, TRIM26, SV2B, EI24, TIMM50, CAMTA1, WASHC4, RP2, WTAP, CCNJ, STK38L, XKR6, NUDCD1, EAF1, ESCO1, SBNO2,
STK10, UBE2Q1, CAMSAP2, ZNF236, FBN3, GPR12, OTUD3, NATD1, SLC45A3, GTF2H4, TENT5C, ATP13A3, PIWIL2, CNNM1, TOR2A, YAF2, HOXA9, FKBP5, KLF12, EME1, RANBP10, CELF6, MRPL17, USF3, MFHAS1,
FAM135B, PIGK, PHF13, SPTSSA, TLR4, NPC1, HTR7, LDLR, SKIDA1, PCDH7, N4BP2, LINC03040, C2CD2, CYP24A1, ARHGEF7, TIGAR, CEBPG, SMG1, ARFGEF1, MYOG, ANAPC16, HHLA1, SLC4A8, CERCAM, TMUB2,
HNRNPA1, POLR3G, PHLDA1, RNF150, NR1I2, TSEN54, LZTFL1, TTC39C, SLC24A4, MBD6, UCK2, PRKCE, LDLRAD4, SPATA2, NOL4L, EYA4, NEU1, NECAB1, ATXN7L3, WIPF2, CCDC141, PBX2, SHISAL1, CHD1, ZFYVE16,
SZRD1, FOXD2, MFSD6, SLC4A4, FIGNL2, ZWINT, FOXP4, ABHD2, COG5, NRF1, SLC5A3, SLC26A6, EPB41, ELAVL3, ZNF322, SCRT2, TMEM123, TMEM121B, CXCR5, ADAM19, SCAI, LCOR, PCLO, DNAJB5, REPS2,
SLC7A11, TGFB2, SRL, CRB2, ENTPD1, CFLAR, DOK6, SLC16A6, PLP1, SYVN1, UBE2G1, TRIB3, ZSWIM4, LSAMP, RPS6KA6, NAV2, MARCHF3, NPR3, RUNX1, TBC1D15, CLEC5A, SPOCK2, FRMPD4, DGKE, RAB39B,
LTBP2, MID1, ICMT, RAP2B, PODXL, KLHL24, OTULIN, ARL8A, BCL2L2, ZBTB41, PLEKHM3, STRN, ARK2C, OSBPL8, SEMA5A, TMCC1, VPS36, SEMA3E, OSBP2, CELF1, KDM7A, CACNA1E, DTWD2, IGF1R, FKTN,
ZDHHC15, DDHD1, TET3, ZNF652, SHROOM4, LRRC8C, VAPB, TMEM63C, NUFIP2, BMPR2, FAM199X, NRIP1, ACVR1C, MAP3K2, KIAA1549L, DNAL1, PAPPA, CREBL2, FAXC, VTI1A, ZNF704, ACVR2B, PHLPP2, DUSP3, DCLK1,
MTDH, HUNK, STK17B, GSE1, RGS5, SP1, UBE2W, TANC2, MCTS1, RAB3B
